microRNA set: GO0090050 positive regulation of cell migration involved in sprouting angiogenesis
Species: Mus musculus
Database: miEAA, miRWalk GO mature

microRNAs (7):
- mmu-miR-101a-3p
- mmu-miR-150-5p
- mmu-miR-16-5p
- mmu-miR-199a-3p
- mmu-miR-20b-5p
- mmu-miR-340-5p
- mmu-miR-93-5p
